# positive regulation of collagen metabolic process

Organism: Mus musculus
Source: Gene Ontology annotations
Aspect: biological process
Evidence codes: ISO sequence orthology

Any process that increases the frequency, rate or extent of the chemical reactions and pathways resulting in the metabolism of collagen, any of a group of fibrous proteins of very high tensile strength that form the main component of connective tissue in animals.

Genes annotated directly (1):
- Retn (resistin): involved in, ISO

Further genes annotated to more specific terms (41):
Tnfrsf12a Larp6 F2r Itga2 Ccn2 Cbx8 Ccl2 Myb Ltbp1 Pdgfb Tgfb1 Ucn Ddr2 Serpinb7 Vsir Dicer1 Vim Mrtfa Tgfb3 Creb3l1 Ep300 F2 Suco Il18 Gli2
Wnt4 Uts2 Ihh Eng Bmp4 Mkx Acvr1b Serpine1 Scx Idua Inhba Rgcc Arrb2 Pdgfrb Prdx5 Serpinf2

Identifier: GO:0010714
Synonyms: positive regulation of collagen metabolism
Parent terms: is a positive regulation of metabolic process; is a regulation of collagen metabolic process
Regulates: positively regulates collagen metabolic process
Child terms with annotated genes: positive regulation of collagen biosynthetic process (39); positive regulation of collagen catabolic process (2)
